microRNA set: CLPTM1L
Species: Homo sapiens
Database: miEAA, NPInter mature

microRNAs (5):
hsa-miR-103a-2-5p, hsa-miR-15b-5p, hsa-miR-329-3p, hsa-miR-362-5p, hsa-miR-497-3p
